Organism: Mus musculus
Source: ChIP-Atlas target genes
Method: ChIP-seq peaks within 1 kb of the transcription start site, averaged over public experiments; at most 1,000 genes are listed

Genes ranked by mean peak score (286):
H2-Q9, H2-Q7, H2-T10, H2-L, H2-D1, H2-Q8, H2-Q6, H2-K1, Asmt, B2m, H2-Q4, Bod1, Oasl1, H2-T22, Gm6034, Tap1, Psmb9, Fyco1, Phf12, Prcc, Ap2m1, Sspn, Tas2r134, 9430015G10Rik, Zmat5,
Uqcr10, Pprc1, Rabac1, Tmem43, Chchd4, Usp5, Smarcal1, Rps27a, Clhc1, Banp, Speer4f2, Snx16, Pafah2, Nop14, Grk4, Zranb3, R3hdm1, Calcoco1, Desi2, Nudt13, Trmt10b, H2-M3, Ncln, Cdca3, Zfp317,
Mrpl34, Abhd8, M6pr, Btrc, Qtrt2, Ccdc191, Tmem229a, Suclg1, Dffa, Pnkd, Btbd16, Aamp, Tpgs1, Tmem258, Fen1, Zcchc8, Rbl2, Ptprf, Chmp4b, Gsk3a, Zscan22, Cbr4, Usp48, Cwc22, Dux,
Rpgrip1l, Fto, Tmem115, Gid4, Ctu1, Unk, Mmachc, Clec16a, Ccdc163, Vcpip1, Phb1, Fem1a, Zfp180, Cdc45, Calr3, 1700030K09Rik, Rangap1, Zfp672, Snx17, Sh3bp5l, Ipo13, Ints9, Hmbox1, Eif2b4, Zfp189,
Mrpl50, 1110004F10Rik, Zcchc7, Wdr46, Sirt2, Rab29, Pfdn6, Nucb1, Nfkbib, Ca11, Nmt1, Togaram1, Klhl28, Zfp729a, Rpp30, Psmb5, Nprl2, Cyb561d2, Pigu, Nbr1, Brca1, Wbp2, Slc35b1, Sharpin, Ndufs2,
Maf1, Kif2c, BC003965, Aplf, 1700008O03Rik, Scaf1, Ndc1, Crebl2, Cant1, Timm21, Fbxo15, Gm51573, Stk25, Proser3, Ifrd2, Hsph1, Hspb6, Dync1i2, Ddx23, Cradd, Clpp, Ciao3, Bub1b, Afg1l, Cnot1,
Zfp566, Sirt4, Vcf1, Enkd1, Mtnap1, Bub3, 4933405L10Rik, Tsnaxip1, Rdh14, Ranbp10, Dnaaf10, Pno1, Nup153, Wdr75, Ppp6c, Zfp84, Slc35b4, Prrg2, Prkcsh, Nosip, Cdk5rap2, Odad3, Max, Rps26, Vti1b,
Spata31e2, Wnk1, Timm13, Rpl35a, Rpl27, Phf23, Pdap1, Ormdl3, Nup85, Nrde2, Iqcg, Htra2, Hikeshi, Fam185a, Ccdc146, Cactin, Bud31, Atp5po, 2210016L21Rik, Pierce2, Ccpg1, Gtpbp2, Sec11c, Ciao2a, Slmap,
Lcorl, Fam168a, Zfyve19, Top3a, Timm22, Smcr8, Sfi1, Pcm1, Ndufb5, Mrpl47, Krr1, Kat7, Gtf2h4, Dnajc17, Dhx33, Ddx39b, Commd9, Ap5s1, Abi1, Aars2, Ppme1, Kbtbd7, Gspt1, C2cd3, Nr3c1,
Slx4ip, Mkks, Zfp607b, Zfp146, Setmar, Ppp2r5b, Pacc1, Map3k10, Josd2, Cdk5, Ccdc124, Aak1, Vipas39, Invs, Gm9758, Erp44, Eloc, Ahsa1, Nedd8, Gmpr2, Ift70a1, Tssc4, Mvb12a, Ing4, Dcaf1,
Fmc1, Rttn, Zfp260, Serpini1, Pdcd10, Ywhag, Sart3, Rplp2, Iscu, Fbxo46, Cox7a2l, 4833439L19Rik, Tial1, Zfp949, Zfp738, Lrwd1, Alkbh4, Zc3h11a, Zbed6, Pa2g4, Naa38, Cyb5d1, Pde6d, Cops7b, Wasf1,
Prorp, Cdc40, Fam53c, Bcl2l12, Armc1, Tbc1d17, Akt1s1, Gatb, Wdr77, Atp5pb, Il6

Factor: Nlrc5 (NLR family, CARD domain containing 5)
